Compound: H-1152
Species: Homo sapiens
Database: Probes & Drugs

Targets (7):
- ROCK2 (Rho associated coiled-coil containing protein kinase 2): biochemical pActivity 7.92
- MYLK (myosin light chain kinase): biochemical pActivity 5.0
- ROCK1 (Rho associated coiled-coil containing protein kinase 1): inhibitor; biochemical pActivity 8.22
- PRKACB (protein kinase cAMP-activated catalytic subunit beta): biochemical pActivity 6.47
- PRKACA (protein kinase cAMP-activated catalytic subunit alpha): biochemical pActivity 6.47
- PRKACG (protein kinase cAMP-activated catalytic subunit gamma): biochemical pActivity 6.47
- LRRK2 (leucine rich repeat kinase 2): biochemical pActivity 6.61
